Organism: Mus musculus
Source: Alliance of Genome Resources disease annotations
Evidence codes: IEA electronic annotation

Associated genes (1):
- Nr0b1 (nuclear receptor subfamily 0, group B, member 1): implicated via orthology, IEA based on NR0B1 (Hsa)

Disease: 46,XY sex reversal 2
A 46 XY sex reversal characterized by an XY karyotype, phenotypically female genitalia and failure to develop secondary sexual characteristics at puberty including menstruation that has material basis in hemizygous duplication of the NR0B1 gene on chromosome Xp21.2.
Identifier: DOID:0111777
Synonyms: 46XY sex reversal 2, dosage-sensitive; 46,XY sex reversal, DAX1-related; dosage-sensitive sex reversal; DSS; SRXY2
Parent terms: is a X-linked monogenic disease; is a 46,XY complete gonadal dysgenesis
